Leber plus disease
Caenorhabditis elegans, Alliance of Genome Resources disease annotations

A syndrome characterized by Leber's hereditary optic neuropathy in combination with other serious systemic or neurological abnormalities.

Identifier: DOID:0111754
Synonyms: LHON plus disease
Parent terms: is a syndrome; is a Leber hereditary optic neuropathy
Child terms with annotated genes: Leber hereditary optic neuropathy with demyelinating disease of CNS (2)
Evidence codes: IEA electronic annotation

Associated genes (1):
- prkl-1 (LIM zinc-binding domain-containing protein): implicated via orthology, IEA based on Prickle3 (Mmu)

Further genes annotated to more specific terms (2):
mecr-1, mecr-2
